# Fanconi anemia complementation group D2

Organism: Homo sapiens
Source: Alliance of Genome Resources disease annotations
Evidence codes: IAGP association of genotype and phenotype; IEA electronic annotation

A Fanconi anemia that has material basis in compound heterozygous or homozygous mutation in the FANCD2 gene on chromosome 3p25.

Associated genes (1):
- FANCD2 (FA complementation group D2): implicated via orthology, IEA based on Fancd2 (Dme), Fancd2 (Mmu) | implicated, IAGP

Identifier: DOID:0111083
Synonyms: FA4; FACD; FAD2; FANCD; FANCD2; Fanconi anemia, complementation group D
Parent terms: is a autosomal recessive disease; is a Fanconi anemia
